L-aspartate biosynthetic process
Pseudomonas aeruginosa PAO1, Gene Ontology annotations

The chemical reactions and pathways resulting in the formation of aspartate, the anion derived from aspartic acid, 2-aminobutanedioic acid.

Identifier: GO:0006532
Synonyms: aspartate anabolism; aspartate biosynthesis; aspartate formation; aspartate synthesis
Parent terms: is a aspartate metabolic process; is a aspartate family amino acid biosynthetic process; is a dicarboxylic acid biosynthetic process
Aspect: biological process
Evidence codes: IBA biological aspect of ancestor

Genes annotated directly (1):
- ilvE (branched-chain amino acid aminotransferase): involved in, IBA
